# Unfavorable prognostic genes in Testicular Germ Cell Tumor (TCGA)

Organism: Homo sapiens
Source: Human Protein Atlas

Genes (15):
- BST2 (bone marrow stromal cell antigen 2): (potential, p 6.45e-4)
- LITAF (lipopolysaccharide induced TNF factor): (potential, p 4.73e-4)
- RNASE6 (ribonuclease A family member 6): (potential, p 8.51e-4)
- TBC1D2 (TBC1 domain family member 2): (potential, p 6.19e-4)
- TMEM150B (transmembrane protein 150B): (potential, p 6.55e-4)
- SIGLEC1 (sialic acid binding Ig like lectin 1): (potential, p 1.24e-4)
- TRBV3-1 (T cell receptor beta variable 3-1): (potential, p 7.21e-4)
- TBXAS1 (thromboxane A synthase 1): (potential, p 8.03e-4)
- CSF1R (colony stimulating factor 1 receptor): (potential, p 5.12e-4)
- ENSG00000274944: (potential, p 2.23e-4)
- CSF3R (colony stimulating factor 3 receptor): (potential, p 2.26e-4)
- VSIR (V-set immunoregulatory receptor): (potential, p 5.12e-4)
- IL27 (interleukin 27): (potential, p 5.85e-4)
- AIF1 (allograft inflammatory factor 1): (potential, p 4.53e-4)
- CD300E (CD300e molecule): (potential, p 3.54e-4)
